GO term: 2',3'-cyclic GMP-AMP binding
Species: Sus scrofa
Database: Gene Ontology annotations
Description: Binding to 2',3' cyclic GMP-AMP (cGAMP) nucleotide, a cyclic purine dinucleotide that consists of AMP and GMP units cyclized via 2',5' and 3',5' linkages.
Identifier: GO:0061507
Synonyms: 2',3' cGAMP binding; 2',3' cyclic GAMP binding; 2',3'-cGAMP binding; 2',3'-cyclic GAMP binding; 2',5-3',5'-cyclic GMP-AMP binding; c[G(2',5')pA(3',5')p] binding
Parent terms: is a adenyl ribonucleotide binding; is a guanyl ribonucleotide binding; is a anion binding; is a cyclic GMP-AMP binding
Aspect: molecular function
Evidence codes: IBA biological aspect of ancestor; IEA electronic annotation; ISS sequence or structural similarity

Genes annotated directly (1):
- STING1 (stimulator of interferon response cGAMP interactor 1): enables, ISS; IBA; IEA
